Hedgehog signaling pathway (HH-SMO)
Drosophila melanogaster, FlyBase signaling pathways

Identifier: FBgg0000978
Child terms with annotated genes: Hedgehog production (HH-PRO) (2); Positive regulators of hedgehog signaling pathway (HH-SMOP) (43); Hedgehog signaling pathway core components (HH-SMOC) (7); Negative regulators of hedgehog signaling pathway (HH-SMON) (58)

Hedgehog production (HH-PRO) (2):
disp, rasp

Positive regulators of hedgehog signaling pathway (HH-SMOP) (43):
aPKC, bam, bur, C3G, CkIalpha, CkIIalpha, cno, dally, dco, dlp, gish, Gprk1, Gprk2, Hipk, hyx, lwr, mir-12, mir-283, mir-7, mRNA-cap, mts, nej, Notum, par-6, Pi4KIIIalpha,
Pka-C1, Pka-R1, Rap1, Rpn13, shf, Smurf, Su(var)2-10, Sulf1, Sumo, Sxl, Tnpo, trol, tws, Ubr3, Uch-L5, Usp7, Usp8, wdb

Hedgehog signaling pathway core components (HH-SMOC) (7):
cos, ihog, hh, smo, fu, boi, ci

Negative regulators of hedgehog signaling pathway (HH-SMON) (58):
- CG5504 (uncharacterized protein)
- CkIalpha (Casein kinase Ialpha)
- cos (costa)
- Cul1 (Cullin 1)
- Cul3 (Cullin 3)
- Cul4 (Cullin 4)
- dco (discs overgrown)
- eff (effete)
- flw (flapwing)
- fu (fused)
- Gbeta13F (G protein beta subunit 13F)
- Gbeta76C (G protein beta subunit 76C)
- Gprk2 (G protein-coupled receptor kinase 2)
- Gug (Grunge)
- HDAC1 (Histone deacetylase 1)
- Herc4 (HECT and RLD domain containing E3 ubiquitin ligase 4)
- Hrs (Hepatocyte growth factor regulated tyrosine kinase substrate)
- krz (kurtz)
- mir-10 (mir-10 stem loop)
- mir-14 (mir-14 stem loop)
- mir-5 (mir-5 stem loop)
- mir-7 (mir-7 stem loop)
- mir-932 (mir-932 stem loop)
- mir-958 (mir-958 stem loop)
- mir-960 (mir-960 stem loop)
- mts (microtubule star)
- Nedd4 (Nedd4)
- Nedd8 (Nedd8 ubiquitin like modifier)
- Npl4 (Nuclear protein localization 4)
- pic (piccolo)
- Pka-C1 (Protein kinase, cAMP-dependent, catalytic subunit 1)
- Pka-R1 (Protein kinase, cAMP-dependent, regulatory subunit type 1)
- Pp1-13C (Protein phosphatase 1 at 13C)
- Pp1alpha-96A (Protein phosphatase 1alpha at 96A)
- Pp2A-29B (Protein phosphatase 2A at 29B)
- Pp4-19C (Protein phosphatase 19C)
- PPP4R2r (Protein phosphatase 4 regulatory subunit 2-related protein)
- ptc (patched)
- Rack1 (Receptor of activated protein kinase C 1)
- rdx (roadkill)
- Roc1a (Regulator of cullins 1a)
- Sac1 (Sac1 phosphatase)
- sgg (shaggy)
- slmb (supernumerary limbs)
- Smurf (SMAD specific E3 ubiquitin protein ligase)
- sqh (spaghetti squash)
- Su(dx) (Suppressor of deltex)
- Su(fu) (Suppressor of fused)
- Sulf1 (Sulfated)
- Synj (Synaptojanin)
- tai (taiman)
- TER94 (Transitional endoplasmic reticulum 94)
- tow (target of wingless)
- Uba3 (Ubiquitin-like activating enzyme 3)
- UbcE2M (NEDD8-conjugating enzyme UbcE2M)
- Ufd1 (Ubiquitin fusion-degradation 1-like)
- Ulp1 (Ulp1)
- wdb (widerborst)
